# GO0072661 protein targeting to plasma membrane

Organism: Homo sapiens
Source: miEAA, miRWalk GO mature

microRNAs (29):
- hsa-let-7a-5p
- hsa-let-7e-5p
- hsa-miR-1-3p
- hsa-miR-122-5p
- hsa-miR-1226-3p
- hsa-miR-124-3p
- hsa-miR-1301-3p
- hsa-miR-132-3p
- hsa-miR-192-5p
- hsa-miR-193b-3p
- hsa-miR-195-5p
- hsa-miR-212-3p
- hsa-miR-215-5p
- hsa-miR-222-3p
- hsa-miR-26a-5p
- hsa-miR-26b-5p
- hsa-miR-30a-5p
- hsa-miR-320a-3p
- hsa-miR-324-5p
- hsa-miR-331-3p
- hsa-miR-34a-5p
- hsa-miR-423-3p
- hsa-miR-589-3p
- hsa-miR-615-3p
- hsa-miR-7-5p
- hsa-miR-744-5p
- hsa-miR-769-3p
- hsa-miR-9-5p
- hsa-miR-93-5p
